REL (REL proto-oncogene, NF-kB subunit)
Homo sapiens, ChEA3 tissue library, upper GI

Content: genes co-expressed with the factor in samples of this tissue

Co-expressed genes (300):
FSIP2 HLA-DQA1 TMEM212 WDPCP TMEM45A NEDD4 CYP46A1 MIPOL1 FBXO15 GNRHR2 CLN5 CCDC122 CFAP54 MAB21L3 OPHN1 FCRL5 NOPCHAP1 ADAM32 RPAP2 TRAPPC3L C2CD3 SPTLC3 PCDHA4 IGHVII-30-43 CYSLTR1
ZC3H11D FAM228B CFAP69 TBC1D8B TTC7B INTU RP11-749H20.3 ADAMTSL3 CCDC169 KYNU SRD5A1 KLRD1 PARP15 L2HGDH FRK ASTN2 SHISA9 CCDC144A KIAA1328 FAM241A SAG XAF1 FAM111B KPNA5 ASB3
DDHD1 REXO1L1P SPATA6L MTRFR GRAMD4P3 MORC4 AC009299.4 HNRNPA1P54 SPP2 SOD2 BLOC1S6 LCLAT1 SZT2 SFT2D2 ZSCAN30 SLC35E3 HTN1 AC005255.6 TPRXL MCF2L2 ZNF37BP CACNA1A ZNF471 ATP9B FTO
CHST12 POTEC AP002962.1 KCNE4 LINC02898 RP11-91J3.1 KCNJ15 MMS22L ZNF480 BTBD1 FBXL18 GPR137C AC073333.1 CLN3 MTHFD2P1 AC109486.1 RPL7P35 RP11-640I15.2 RP11-126M14.1 TCAF2 TFPI CFLAR CTD-2062F14.2 ORC6 SULT1B1
NFX1 SAGE1 DPPA4 PSG6 KCNV1 CT45A8 KIR3DX1 RILPL1 XRCC2 RPS4XP5 CTD-2267D19.7 NPM1P40 AL023875.1 SSH1 TRIM72 RP3-428A13.1 PGBD4 GDPGP1 PUS7L ACBD7 SCD5 ZNF37A KARS1P3 AC139085.2 RP11-11L12.2
OR5AK3P RP11-192C21.3 AC131056.6 SCLY RP11-769N22.2 ARMC10 ABCC9 SLFN12L TCTN1 GBP4 PHB1P8 TOPAZ1 ADAMTS4 PDGFA COL8A1 LPIN1 VSTM1 ORAI2 CCDC144BP RP11-580J4.1 MTO1 SRGAP2B EIF4E MOSPD2 OR4N2
KCNJ3 RP11-347C12.12 SYTL2 ORC4 CT476828.21 CT476828.5 RCC2P3 LPAL2 RP11-113I24.1 ATXN3 USP33 ZBTB8B PTGIR KLLN GPR85 TIMM50 CA5A TPH2 KLHL34 CCND3P2 LRRC69 MARK2P10 FYB2 SDC3 CHST5
CDKL5 YIPF4 AC008914.1 AIMP1P2 IFI44L RPS6KA5 ZNF121 RP11-286N22.8 C15orf40 RP11-570J4.2 ZNF397 AGGF1P10 CSN2 AL136097.1 CTB-31N19.2 CFAP251 ZAN NAV3 OR4K1 RP11-274M17.1 RP11-574M7.1 LILRB4 CYP4F9P SPINK9 OR8K2P
RP11-153M7.3 SLC22A14 SLCO6A1 RBM22P6 NPM1P11 SCAND2P GYG2P1 PRRG3 ZNF493 ZKSCAN3 HSPA4 BCDIN3D RPGRIP1 AC008810.1 AL135745.1 SCIN HERC2P8 ZNHIT1 TMEM91 ATP5F1A AF111168.1 POTEG RP11-325O24.5 ZSWIM1 MYO15A
ZNF445 TSLIG3C TAAR5 PEAK1 RP11-483E23.9 FAM47DP NXPE3 GOLGA8G HTN3 IL5RA GPALPP1 KRT18P35 ANKRD20A8P RP3-357I16.1 PCDHB1 NXNL2 EFR3B FGF23 SLC4A1AP SENP2 SLC9A4 PABPC1P2 ZNF774 RP11-290O12.1 PPM1N
HERC2P5 OR5A1 DCD RP11-312A15.1 HEPACAM ZNF280B CCL5 NDUFB9P3 AC019185.3 PDE12 GABBR2 RP11-536C10.3 HELB ARHGAP22 IGHV3-16 ERVW-1 MTCO3P20 ZNF527 MGAT4C SULT1A1 ZNF506 RP11-111M22.2 KRT18P51 NEUROD2 FNDC7
CUL4AP1 MPV17L MARK2P9 MAGEB18 GAPDHP45 DCUN1D3 MRPL40P1 RNFT1P3 SP100 ADGRE2 APOBEC3D CTC-457E21.4 GJA8 SMAD2 PRAMENP OR13C5 LCMT2 AC006509.7 RP4-744I24.4 SLC25A45 WNT3 TRIM73 RP11-96J15.1 MMAB GOLGA8EP
